Organism: Homo sapiens
Source: DisGeNET, all sources
Class: Congenital Abnormality

Score 0.1 to 0.3 (21):
- BMP15 (bone morphogenetic protein 15)
- NR0B1 (nuclear receptor subfamily 0 group B member 1)
- FSHR (follicle stimulating hormone receptor)
- NR5A1 (nuclear receptor subfamily 5 group A member 1)
- GATA4 (GATA binding protein 4)
- MAP3K1 (mitogen-activated protein kinase kinase kinase 1)
- PAX6 (paired box 6)
- SOX9 (SRY-box transcription factor 9)
- SRY (sex determining region Y)
- VAMP7 (vesicle associated membrane protein 7)
- WT1 (WT1 transcription factor)
- ZFPM2 (zinc finger protein, FOG family member 2)
- SPIDR (scaffold protein involved in DNA repair)
- SETBP1 (SET binding protein 1)
- PSMC3IP (PSMC3 interacting protein)
- DHH (desert hedgehog signaling molecule)
- WWOX (WW domain containing oxidoreductase)
- MRPS22 (mitochondrial ribosomal protein S22)
- NUP107 (nucleoporin 107)
- DMRT3 (doublesex and mab-3 related transcription factor 3)
- DCAF17 (DDB1 and CUL4 associated factor 17)

Disease: Streak ovary
UMLS: C0266371
